microRNA set: norepinephrine binding (GO:0051380)
Species: Homo sapiens
Database: miEAA, GO Annotations indirect mature

microRNAs (8):
- hsa-miR-124-3p
- hsa-miR-26b-5p
- hsa-miR-329-3p
- hsa-miR-362-3p
- hsa-miR-3714
- hsa-miR-3910
- hsa-miR-506-3p
- hsa-miR-8485
